Cherubism
Homo sapiens, Enrichr library Jensen DISEASES

Set type: genes associated with a disease
Resource: http://diseases.jensenlab.org/

Genes (13):
- ACP5 (acid phosphatase 5, tartrate resistant)
- NFATC1 (nuclear factor of activated T cells 1)
- PLCG2 (phospholipase C gamma 2)
- PSTPIP2 (proline-serine-threonine phosphatase interacting protein 2)
- RNF146 (ring finger protein 146)
- SH3BP2 (SH3 domain binding protein 2)
- SH3BP5 (SH3 domain binding protein 5)
- SRC (SRC proto-oncogene, non-receptor tyrosine kinase)
- SYK (spleen associated tyrosine kinase)
- TNFSF11 (TNF superfamily member 11)
- TNKS (tankyrase)
- TNKS2 (tankyrase 2)
- VAV1 (vav guanine nucleotide exchange factor 1)
